# response to vitamin

Organism: Homo sapiens
Source: Harmonizome dataset GO Biological Process Annotations 2023
Set type: biological process
Association: gene-biological process associations from curated gene annotations
Measurement: association by literature curation

Any process that results in a change in state or activity of a cell or an organism (in terms of movement, secretion, enzyme production, gene expression, etc.) as a result of a vitamin stimulus. (Gene Ontology, GO_0033273)

Genes (9):
ALPL, AQP3, BGLAP, CDKN2D, CYP24A1, CYP27B1, HLCS, KYNU, SPP1

Link: http://amigo.geneontology.org/amigo/term/GO_0033273
